# Glomerular Diseases

Organism: Homo sapiens
Source: Rat Genome Database disease ontology annotations
Further genes annotated only to more specific terms: 373
Evidence codes: IAGP association of genotype and phenotype

A set of diseases affecting the glomeruli of the nephron, that may or may not be inflammatory.

Genes annotated directly (5):
- COL4A5 (collagen type IV alpha 5 chain): IAGP from ClinVar PMID:10094548; IAGP from ClinVar PMID:11223851
- C3 (complement C3): IAGP from ClinVar PMID:25741868
- CUBN (cubilin): IAGP from ClinVar PMID:15024727; IAGP from ClinVar PMID:25741868
- COL4A4 (collagen type IV alpha 4 chain): IAGP from ClinVar; IAGP from ClinVar PMID:11375996
- CFI (complement factor I): IAGP from ClinVar PMID:24036952

Identifier: DOID:9000104
Synonyms: Glomerulopathy
Parent terms: is a kidney disease
Child terms with annotated genes: glomerulonephritis (371); Glomerular Hyperfiltration (1); Podocyte Diseases (14)
